Organism: Mus musculus
Source: TransmiR v3, ChIP-seq

Level 1: binding at a predicted promoter (1):
mmu-mir-101c

Transcription factor: Hdac7 (histone deacetylase 7)
